# regulation of CAMKK-AMPK signaling cascade (GO:1905289)

Organism: Mus musculus
Source: miEAA, GO Annotations indirect mature

microRNAs (27):
- mmu-miR-1943-5p
- mmu-miR-297b-3p
- mmu-miR-466a-5p
- mmu-miR-466e-5p
- mmu-miR-466d-5p
- mmu-miR-5125
- mmu-miR-467g
- mmu-miR-1187
- mmu-miR-205-5p
- mmu-miR-466b-3p
- mmu-miR-466d-3p
- mmu-miR-511-3p
- mmu-miR-466p-5p
- mmu-miR-466k
- mmu-miR-466m-3p
- mmu-miR-466e-3p
- mmu-miR-466p-3p
- mmu-miR-184-3p
- mmu-miR-466c-3p
- mmu-miR-1b-5p
- mmu-miR-1198-5p
- mmu-miR-883a-5p
- mmu-miR-466a-3p
- mmu-miR-466n-5p
- mmu-miR-466l-5p
- mmu-miR-466o-3p
- mmu-miR-466i-5p
